Organism: Homo sapiens
Source: Human Phenotype Ontology gene annotations

Genes with this phenotype in their diseases (14):
- CFI (complement factor I): Autosomal dominant drusen (ORPHA:75376, occasional)
- RPE65 (retinoid isomerohydrolase RPE65): Severe early-childhood-onset retinal dystrophy (ORPHA:364055, occasional)
- LCA5 (lebercilin LCA5): Severe early-childhood-onset retinal dystrophy (ORPHA:364055, occasional)
- SPATA7 (spermatogenesis associated 7): Severe early-childhood-onset retinal dystrophy (ORPHA:364055, occasional)
- PRPH2 (peripherin 2): Severe early-childhood-onset retinal dystrophy (ORPHA:364055, occasional)
- LRAT (lecithin retinol acyltransferase): Severe early-childhood-onset retinal dystrophy (ORPHA:364055, occasional)
- EFEMP1 (EGF-like fibulin extracellular matrix protein 1): Autosomal dominant drusen (ORPHA:75376, occasional)
- KCNJ13 (potassium inwardly rectifying channel subfamily J member 13): Severe early-childhood-onset retinal dystrophy (ORPHA:364055, occasional)
- CFH (complement factor H): Autosomal dominant drusen (ORPHA:75376, occasional)
- CHM (CHM Rab escort protein): choroideremia (OMIM:303100, 1/4)
- OTX2 (orthodenticle homeobox 2): Severe early-childhood-onset retinal dystrophy (ORPHA:364055, occasional)
- CABP4 (calcium binding protein 4): Severe early-childhood-onset retinal dystrophy (ORPHA:364055, occasional)
- PROM1 (prominin 1): retinal macular dystrophy type 2 (OMIM:608051)
- ALMS1 (ALMS1 centrosome and basal body associated protein): Severe early-childhood-onset retinal dystrophy (ORPHA:364055, occasional)

Phenotype: Granular macular appearance
Mottled (spotted or blotched with different shades) pigmentary abnormality of the macula.
Identifier: HP:0007793
Synonyms: Macular retinal pigment epithelial mottling
Parent terms: is a Retinal pigment epithelial mottling; is a Abnormal macular pigmentation
